# acetylcholine receptor activity

Organism: Homo sapiens
Source: Harmonizome dataset GO Molecular Function Annotations 2015
Set type: molecular function

Combining with acetylcholine and transmitting the signal from one side of the membrane to the other to initiate a change in cell activity. (Gene Ontology, GO_0015464)

Genes (17):
- ANXA9 (annexin A9)
- CHRM1 (cholinergic receptor muscarinic 1)
- CHRM2 (cholinergic receptor muscarinic 2)
- CHRM3 (cholinergic receptor muscarinic 3)
- CHRM4 (cholinergic receptor muscarinic 4)
- CHRM5 (cholinergic receptor muscarinic 5)
- CHRNA1 (cholinergic receptor nicotinic alpha 1 subunit)
- CHRNA2 (cholinergic receptor nicotinic alpha 2 subunit)
- CHRNA3 (cholinergic receptor nicotinic alpha 3 subunit)
- CHRNA4 (cholinergic receptor nicotinic alpha 4 subunit)
- CHRNA5 (cholinergic receptor nicotinic alpha 5 subunit)
- CHRNA6 (cholinergic receptor nicotinic alpha 6 subunit)
- CHRNB1 (cholinergic receptor nicotinic beta 1 subunit)
- CHRNB2 (cholinergic receptor nicotinic beta 2 subunit)
- CHRNB4 (cholinergic receptor nicotinic beta 4 subunit)
- CHRNE (cholinergic receptor nicotinic epsilon subunit)
- CHRNG (cholinergic receptor nicotinic gamma subunit)

Link: http://amigo.geneontology.org/amigo/term/GO:0015464
